# LINC00632

Organism: Homo sapiens
Source: miEAA, miRTarBase mature

microRNAs (24):
- hsa-miR-1304-3p
- hsa-miR-23a-5p
- hsa-miR-23b-5p
- hsa-miR-24-3p
- hsa-miR-2682-3p
- hsa-miR-3149
- hsa-miR-3940-5p
- hsa-miR-4284
- hsa-miR-4485-5p
- hsa-miR-4507
- hsa-miR-4735-5p
- hsa-miR-4772-3p
- hsa-miR-4775
- hsa-miR-501-3p
- hsa-miR-502-3p
- hsa-miR-590-3p
- hsa-miR-635
- hsa-miR-6774-5p
- hsa-miR-6781-3p
- hsa-miR-6839-3p
- hsa-miR-6872-3p
- hsa-miR-6890-3p
- hsa-miR-767-5p
- hsa-miR-8057
